# positive regulation of interferon-beta biosynthetic process

Organism: Homo sapiens
Source: miEAA, miRPathDB GO Biological process mature

microRNAs (2):
- hsa-miR-221-3p
- hsa-miR-758-3p
